Disease: Human immunodeficiency virus, type 2 [HIV-2] infection in conditions classified elsewhere and of unspecified site
Species: Homo sapiens
Database: DisGeNET, all sources
UMLS: C0375021
Class: Disease or Syndrome

Score below 0.1, mostly text-mined (38):
- ERVW-1 (endogenous retrovirus group W member 1, envelope)
- ERVK-20 (endogenous retrovirus group K member 20)
- ERVK-32 (endogenous retrovirus group K member 32, envelope)
- CCR5 (C-C motif chemokine receptor 5)
- SAMHD1 (SAM and HD domain containing deoxynucleoside triphosphate triphosphohydrolase 1)
- ERVK-6 (endogenous retrovirus group K member 6, envelope)
- ERVK-18 (endogenous retrovirus group K member 18)
- CXCR4 (C-X-C motif chemokine receptor 4)
- PDPN (podoplanin)
- CD34 (CD34 molecule)
- S100B (S100 calcium binding protein B)
- CBL (Cbl proto-oncogene)
- CD38 (CD38 molecule)
- CCR1 (C-C motif chemokine receptor 1)
- CCR3 (C-C motif chemokine receptor 3)
- SARDH (sarcosine dehydrogenase)
- HLA-B (major histocompatibility complex, class I, B)
- IL6R (interleukin 6 receptor)
- ITIH4 (inter-alpha-trypsin inhibitor heavy chain 4)
- LSAMP (limbic system associated membrane protein)
- PTPA (protein phosphatase 2 phosphatase activator)
- SRL (sarcalumenin)
- SRY (sex determining region Y)
- DEK (DEK proto-oncogene)
- CUL4A (cullin 4A)
- NR1I2 (nuclear receptor subfamily 1 group I member 2)
- TAAR2 (trace amine associated receptor 2)
- RBM8A (RNA binding motif protein 8A)
- RCL1 (RNA terminal phosphate cyclase like 1)
- AKR1A1 (aldo-keto reductase family 1 member A1)
- CXCR6 (C-X-C motif chemokine receptor 6)
- LAMP3 (lysosome associated membrane protein 3)
- POLR3B (RNA polymerase III subunit B)
- ARMC9 (armadillo repeat containing 9)
- ERVK-2 (endogenous retrovirus group K member 2)
- ERVK-12 (endogenous retrovirus group K member 12)
- ERVK-22 (endogenous retrovirus group K member 22)
- ERVK-11 (endogenous retrovirus group K member 11)
